respiratory electron transport chain
Gallus gallus, Gene Ontology annotations

A process in which a series of electron carriers operate together to transfer electrons from donors such as NADH and FADH2 to any of several different terminal electron acceptors to generate a transmembrane electrochemical gradient.

Identifier: GO:0022904
Synonyms: electron transfer
Parent terms: is a electron transport chain; part of cellular respiration
Child terms with annotated genes: aerobic electron transport chain (52); ATP synthesis coupled electron transport (55)
Aspect: biological process
Evidence codes: IBA biological aspect of ancestor; IEA electronic annotation; ISS sequence or structural similarity; NAS non-traceable author statement

Genes annotated directly (4):
- NDUFA5 (NADH:ubiquinone oxidoreductase subunit A5): involved in, IEA; IBA
- MT-CYB: involved in, NAS PMID:20075289; IEA
- MT-CO2: involved in, NAS PMID:20075289
- SDHA (succinate dehydrogenase complex flavoprotein subunit A): involved in, IEA; ISS

Genes annotated directly: involved in, IBA (4):
NDUFS4, COX1, SDHB, MT-CO1

Genes annotated directly: involved in, IEA (7):
- AIFM2 (apoptosis inducing factor, mitochondria associated 2)
- CYTB (cytochrome b)
- ETFDH (electron transfer flavoprotein dehydrogenase)
- MT-CO3
- PM20D1 (peptidase M20 domain containing 1)
- UQCRFS1 (ubiquinol-cytochrome c reductase, Rieske iron-sulfur polypeptide 1)
- VPS54 (VPS54 subunit of GARP complex)

Further genes annotated to more specific terms (49):
COX5A, NDUFB2, NDUFA11, COX6C, NDUFS1, COX7A2L, UQCR10, NDUFB9, NDUFS2, A0A3Q3AUQ1, COX8A, ND5, NDUFV3, NDUFB3, MT-ND6, COX6A1, A0A1L1RQ94, MT-ND2, COX7C, COX4I1, NDUFV2, UQCRQ, MT-ND5, A0A8V0YFA0, COX7B,
A0A8V0ZUL9, NDUFA10, SDHC, NDUFS7, COX7A2, UQCRB, MT-ND1, NDUFC2, NDUFB8, NDUFV1, MT-ND3, CYCS, NDUFS6, COX5B, NDUFA8, MT-ND4, NDUFS8, MT-ND4L, UQCRHL, SDHD, NDUFS3, NDUFB6, ND2, UQCR11
